# STAT3 23295773 CHIPSEQ U87 HUMAN

Organism: Homo sapiens
Source: ChEA3, literature ChIP-seq library
Content: genes bound by the factor in one published ChIP-seq study

Putative targets (2924):
IL17RD, VPS41, CCDC102B, ARHGEF38, GFPT2, TMEM183BP, GFM2, WDR41, CCDC73, KIRREL3, TP53BP2, CYYR1, BDNF-AS, IL4R, EHHADH, TDRKH, DIAPH1, RBM43, EPB41, MTMR14, PLCE1, LY6E-DT, ASB15, ZBTB20, SLC35B1,
SYT6, OR6W1P, CEACAM18, NFATC2, U2AF2, NT5E, POLE, NRP2, USP20, TSC22D4, FJX1, SPTB, MYL4, RFX2, USP8, NACC2, FAM25A, SORCS3, EPB41L2, PTPRC, JAZF1, OSTM1, EXT1, TBX22, HPS3,
ETV5, PIGK, PRKAA1, LSM4, MRTFB, GOLGA4, FUCA1, CCR8, NT5DC2, DTX1, AMBRA1, CCL28, CTDSPL2, SGCZ, PTPN5, BAP1, ZBTB40, CMKLR2, DPYSL5, GLDC, C1GALT1, COL26A1, DNAH7, SPEG, SNX16,
FHDC1, ANO2, SP100, OPRPN, CCDC57, CLXN, NLRP12, PRDM9, QKI, HYAL6P, DCP1B, RGS3, VPS37A, NMT1, WNT5B, RNF170, BBC3, MBD2, ZC3HAV1, CREBL2, TEAD1, NCKIPSD, ABI3BP, LRPPRC, ZSWIM5,
IGF2BP2, DAZL, NAPA, KCNN2, ZNF557, ZNF423, ARL6IP1, RPS6KA1, MOXD1, MEMO1, ZNF287, CPQ, PTPRQ, ZNF727, CD33, SPMAP2, ERAP2, MFF, EPB41L4B, NAT1, EVI5L, TAF1A, FSTL5, GAD1, LIPM,
ASAH1, IRF4, CNTN3, MAGEL2, CYP8B1, PSEN2, TMEM11, RASGRP3, RHOBTB2, HMGN1, DDC, CHRM3, MAN1A1, COX18, LSAMP, PTPRD, ASPH, FBXO47, ZNF560, RBFOX3, NMNAT3, RAB4A, CASR, ROR1, TLN1,
OR6N2, LHX2, IL5, SHISA6, NEIL3, ESYT2, DOK5, MOB2, TMPRSS11F, MAML2, IRAG1, TTLL2, CIITA, ATOSB, NDUFB5, NRG2, IL6, INO80, DPH6, TTC28, FAM27C, LSM6, ATP4A, HK2, GIP,
TRHDE, CDC5L, SSBP2, SI, ZNF595, DDX60L, DIRC3, SCFD2, CSGALNACT1, HELZ, COL14A1, HSFY1P1, EFHD2, PARD6B, CELSR1, PLIN4, HSPA4, TBXAS1, LGI2, KCNH5, PDK1, HLF, DCHS2, SKAP2, COL11A1,
LMLN, TEX264, CFAP144, AFG3L2, BNIP3L, CALD1, GPR37, VAPB, ETFDH, CACNA2D3, PHACTR3, NRXN1, RPS6KL1, VSTM2A, CCDC88C, SLC16A9, CSMD1, SLC13A4, AVEN, RGPD1, ADGRD1, PSD3, ASB18, B3GALNT1, CYP2B7P,
KCNB1, DLGAP1, DNER, YEATS4, COL27A1, NWD2, TNFRSF9, DPP6, NR3C1, FSD1L, NVL, TSC22D1, TOX, TMEM114, CUBN, FGF10, PPAT, GPATCH3, NOL4, MAN1C1, COL6A5, ZNF718, RBM14, IL36B, GCNT4,
IL12RB2, RAD51AP1, CUL2, HPSE2, IL1RAPL1, AKAP12, SLC2A14, LRP11, THSD7B, PDE11A, ANO5, PDE4D, ZSWIM2, LRRC1, OR8I2, MAP4K4, UGT1A10, RBL1, DPY19L2P4, RASSF8, ADGRF4, PDSS2, MICU3, ESR2, DIAPH2,
OR56A5, JPH1, KCNJ6, ZNF181, NLGN1, DLG5, EHBP1, ZNF804B, TCF7L1, OBP2B, KLHL32, HEATR4, CPEB1, PTBP3, GBE1, BOD1L1, WT1, NRG1, SHPK, ZNFX1, CTAGE1, BCL6, GABRB3, CCL19, ANAPC4,
KRABD3, KIAA1328, MIA2, MYH15, GRSF1, DERL2, IL1RAP, TEAD4, ENOX1, KLF7, MED6, ZFHX4, ARIH1, TMEM120B, ZNF544, SERPINA1, OR51L1, S100PBP, AGPAT3, TMEM163, AGO2, MYSM1, CYP2B6, UBXN10, CDK19,
ANKRD30BL, PACRG, UBASH3B, PTGR1, CD2, COL13A1, TMTC1, VCF2, PRR5L, ARL13B, RFTN2, B4GALT4, TMCC1, ERCC4, KRT78, FSHR, DNM1P35, GPHN, BPNT2, INTS7, PSMA3, RAB22A, ADCY8, YIPF5, PCGEM1,
SIX1, LYPLAL1, ZRANB3, FGG, HCRTR2, ROBO2, LUZP1, OR4A5, PAX2, CTNNA2, ABCB1, ARL15, TACR1, JUP, DENND1A, ALOX5, PDPN, RAB3IP, TCAF1, PLK2, OR2M2, USP31, NEK11, MNAT1, TSHZ3,
FGF19, CPB2, COG3, CDHR2, POGLUT3, OSBPL6, GPI, CES5A, ADAR, AKAP9, OSBPL10, PRTN3, CD38, INTS6L, SND1, PRR16, E2F3, DRG2, ERO1B, MFSD2A, TJP1, N4BP1, SLC16A5, ADCK1, COMMD10,
PDZRN4, TMCO4, PLPPR5, OR5B12, TUBGCP3, FNDC3B, ARHGAP15, POTEA, HAAO, ADM, CDCA7, LEP, INO80C, FBXL2, FNBP4, ADK, WDR74, CHST3, RBPJ, KCNJ16, CLNK, CTTNBP2, GLIS3, AGER, APBB2,
PRKCA, IKBKE, EVI5, OR6C74, MORC1, CDC14A, MTUS1, PDE8B, LAMA2, SHPRH, BICD1, FBXL14, RND1, CACNA1A, SDK1, EXO1, RAB19, CDK7, AGBL4, YWHAEP7, MAP2K5, CARD6, MYO1B, FN3KRP, FRMPD2,
AGXT2, EHMT1, KCNMA1, HTR7, PARN, APTX, CMC1, USP10, PTN, KCNMB3, ZNF664, UBE3A, ADAM23, ATCAY, CCDC12, ZNF536, KRT9, DAGLA, NKAIN2, POP5, ITGA4, SEL1L3, TFAMP1, SLC11A2, HNRNPLL,
RALGAPB, DCLK1, SLC46A2, KIF26B, LRGUK, RTP4, NETO2, PPP1R1C, ACO1, GSN, TNFRSF10B, DOCK8, OTOA, VIM, SENP5, STK33, GNL3L, CYP39A1, SRSF4, ST6GAL1, ABCC12, SLC18A1, TMEM132C, HEXA, RYR2,
LAPTM4A, CROCCP3, SHTN1, POTEB, SLC25A32, NRF1, CYB5B, ADGRL3, ANKFN1, KEL, BABAM2, TM9SF3, GMPS, DNAI4, ZC3H13, CBX4, SKAP1, LRP5L, VWC2L, ATG13, FREM1, ANKRD28, STX8, FUT8, SUDS3,
MYO9B, SLC24A5, MYO15A, CBLN4, AKT2, VPS54, GALNT2, PAX6, CALM1, ACSM4, NDC1, ZNF695, KCNU1, SNTG2, SCN3A, CTNNA1, PALM2AKAP2, PSMD1, HMBOX1, WHRN, CIPC, NDFIP1, COL6A1, RGS7, MGAT4C,
PKHD1, PLCG2, SLC26A3, UBA6, ADAMTS9, DISC1, PGBD5, TGS1, MAP2K6, ZCWPW1, GRHPR, PLEKHA7, CPA6, CERS6, GC, ANKRD34C, RAB6B, SEC22A, ASXL2, PITPNC1, LBP, TMPRSS4, IL31RA, MAML3, GCH1,
DNASE1L3, RAB11FIP2, LMX1B, USP30, TRAF3, PDIA4, BRD1, LUC7L2, TP53INP2, ANKRD40, THRAP3, ZNF566, WASF2, ACE, RNF212, ZC3H12A, PLA2G2F, CLU, NUP214, SUGT1P3, SMYD2, KLF4, HSD17B3, RD3, SYN2,
EPB41L4A, COL23A1, LAMA3, ARSG, SH3KBP1, MST1P2, CTXN3, SDK2, APC, DCUN1D4, MGAM, UPF1, CDC42EP5, SMARCC1, RNF180, TMEM108, SEMA5B, SCAPER, CRYBG3, GML, SNX3, SETD5, NFAT5, ATP8A2, XPO4,
GART, AGTR1, MGLL, BORCS5, CRISPLD2, TNPO1, GPC6, PTPN12, OXSM, ABTB3, LEPR, REST, PLCD4, CTPS1, FGF13, EGFL7, IGBP1, TENM1, UBE2QL1, RBP2, PKIB, BMP5, AQP1, SDR9C7, PRDM7,
ALCAM, GPRC5A, SCAF11, SYT10, QPCT, CDK14, DOCK7, CLEC1B, RTKN2, ZNF800, ATP8A1, TOMM70, RIPOR3, FAM41C, KLK5, TRIM44, ZNF180, LIAS, CHD2, VDR, PPT1, SMARCA2, NXPH3, TMC7, HSPB3,
CALCOCO2, CWH43, TFAP2D, CKMT2, CREB1, LIMCH1, MAF, PDZD2, NR2F1, TBX15, KIF18B, PDGFA, VPS13B, FAM27B, MDFIC, SF3B5, POU6F2, ACSS2, RAF1, PDE1C, GNG12, RUNX3, CCDC91, TRDN, TMEM169,
SYTL4, PSME4, CABLES2, CPN2, MIPOL1, ATOSA, FBXL20, U2SURP, S1PR1, CDK20, TMPRSS11B, TPH2, SP5, LHFPL6, IREB2, TIMM9, SPATA31D5P, EFCC1, LYST, CERS4, DDX59, ZNF212, IGSF11, QTGAL, MEF2A,
RBM39, BAG2, ZNF69, ITPR1, SLC27A4, DYSF, ESRRG, FAM9C, CD200R1L, NAA30, ABCC9, RAB31, KRTAP19-7, MEOX2, SHC4, ACSBG2, HHIPL1, OSBPL3, TBXT, TXNDC16, GIMAP6, ALK, GPR157, RFPL1, HES1,
DAG1, USP40, BCL2L1, PPP2R2A, DYNLT5, SGPP2, SREK1, OOEP, TENT2, GNB4, AP4E1, ANO3, SOCS5, KCNC3, MAN2A1, SPTBN1, SCIN, SLC12A5, HOPX, DOCK2, GRAMD1C, GOLIM4, ERCC5, FLVCR1, SPOCK3,
CIP2A, PKD1L2, AGFG1, DUSP19, SOS1, SHB, UBE2V1, ZNF804A, FGF12, R3HDM2, PLXNA2, NOL10, LINC00113, GPATCH8, DUSP16, GPR160, CCSER2, SSH2, HTT, ERCC8, MYH16, RPAP1, OR4P4, STX4, TTC9,
WIPF3, SSR3, MIB1, FEZ2, KDM5B, LHPP, GRAMD2B, PDCD1LG2, TMEM214, MAN2A2, HHAT, LRRN2, ECE1, ZNF385D, CKAP2L, MYO3B, PLEKHF2, GTF2E2, PPM1A, TRIB1, PHF14, CHAF1A, ASB3, PKP2, CYLD,
CLTC, ZNF813, JAKMIP1, DNAJC7, GRM7, ANKRD13C, FGD4, CDH12, TULP3, ZFP64, SCARA5, PTPRN2, GJA1, ZNF488, TESK1, GABBR2, RNF122, DDR2, MIB2, FN1, GLYCTK, ABCD2, RPS6KA2, ADAMTS16, DIS3L2,
FAM120B, SPIDR, HTR1D, PROX2, WDR45B, CPA1, WNT7A, EFCAB3, ST18, SNRNP40, REXO1L1P, CDK18, NUP35, NOG, GALNTL5, VAPA, DKK3, MSGN1, ZNF365, TRIO, TTC12, EPHB2, SOX14, SOX2-OT, CASP8AP2,
TNFRSF11B, ABI1, KANK1, TSPAN15, KCTD3, TMEM132D, HSPA4L, ATR, DCAF7, WTIP, SERPINB3, ABCA9, GPRC6A, ECT2, MSN, KLHL41, GLDN, UNC13B, TLK1, ANKRD6, CDH6, GALNT17, FBXW7, ADAM29, CNTN1,
CDH4, TMEM219, ACTR3B, GPR156, RUBCN, ROCK2, NPEPPS, KCTD8, TMPRSS11A, IRAK3, LRP1B, MAP2, GOSR2, LCA5, MCHR2, STRN, PTPRK, ABCD4, KLHL6, SERINC5, PRKCH, RNF19A, FBXL7, NOTO, CEP350,
USP42, TBC1D31, PTAR1, THBS2, CNTN4, CPPED1, INTS9, MAGI3, RAB3C, DGKB, PTPRG, MLXIPL, IQUB, PUS7, UGT1A6, DDX52, CRHBP, EPC2, ADGRA3, COPS2, ERBB4, SLC25A51, NNT, AKIRIN1, NR2E1,
TTLL11, RHEB, CAB39, EFCAB14, CTNNA3, HS3ST5, CD7, IFT81, ENTPD1, AGAP3, KIT, TRIM2, CDC50B, CLNS1A, SGIP1, STAT4, CEP112, MSRA, ANAPC5, DAAM1, LPGAT1, BLTP1, KSR2, ITGA2, TANC1,
MPHOSPH9, OTOS, PTGR2, UBP1, SHISA3, BARD1, KIRREL1, ZNF652, KCNK10, HTR2C, APPBP2, FOXD3, STXBP5, CFDP1, WDR26, ATE1, CRYGS, ALG10, IKZF2, CLDN1, AKAP13, COLQ, TNFAIP1, PTPN3, TANGO6,
MSI1, MNS1, CACNA1D, CHODL, FXR1, XAF1, EIF2B3, MED13, LRRTM4, SNX24, SPINK9, CDH3, SNRK, TOB1, RERE, FAM13C, TMEM167A, DCAF16, WNT8A, RASA2, PDE6A, ITGA11, AGAP1, ARMC3, CUX2,
SYCP3, MYO10, CALCR, LASP1, ADAMTS17, TLR10, GSPT2, SP3, LRRIQ3, HNF1B, OR6C75, LYRM4, RAB3GAP2, MINK1, OR10J1, PPHLN1, RASA1, FBLN2, GRIN2B, USP39, EED, TNNT1, TLE4, PPM1D, WRN,
SGK1, OR2T4, ZNF274, BDNF, USP32, RANBP2, PLCL2, CNTF, BMAL1, LEKR1, SRCIN1, SFSWAP, PREX1, MSI2, RETREG1, PCM1, ZNF826P, TNKS2, CD200, F13A1, CACNA2D2, GVINP1, FICD, PKIG, MAPK4,
WDR17, TRIM37, ACVR2A, SLC8B1, ST6GALNAC5, CREB5, NALF1, JAM3, TENM4, TCF7L2, TSHZ2, BRINP1, GPALPP1, SVOPL, ITPKB, GXYLT2, CEP83, TPTE, MMD2, THSD7A, MAPK14, KRTAP15-1, GNPDA1, PACS1, DCAF4L2,
CRYM, CRH, LCOR, GTF2H1, CENPS, SPHKAP, NRXN3, XRCC1, LAMB4, ZNF277, UBR3, CDK5, ZNF703, HABP4, SLCO1A2, GLI3, CCDC14, WDR20, SCN8A, RAB3B, UPF2, MIAT, LINS1, CENPK, KLHL25,
WDR1, GSTA1, TMEM119, OR7E156P, VEPH1, ETV1, DPPA2, DNAH12, ERI1, SLC22A15, ABCA1, C1D, PTPRT, PID1, DHX34, SPEF2, HECW2, KCNQ3, TAF4B, PTPN2, HDAC5, ARHGEF18, RNF150, PTK2B, PRKAA2,
MBP, LPP, NAV2, ELF1, SLC7A14, ZNF778, CCDC63, TAC1, FAR2, GPBP1, ZFYVE26, NCKAP5, APCDD1L, TTLL3, MARK3, SLC30A10, CLOCK, PPP3CA, MED27, PPM1F, ALKBH3, MRM1, CNOT4, TSNAX, MICAL2,
POLR3D, SLC2A13, PLEKHF1, PEPD, FHL5, BAAT, TTLL4, IFITM1, ZNF416, CENPT, PARD3B, KRTAP3-2, COBL, SEC14L1, ZNF267, DCAF5, GABRA4, PLAT, ADGRG5, FOXN3, JAK2, EBF1, FLAD1, KLHL14, SLC39A10,
EYA4, UBE2E3, CDH10, APOD, KIF5A, SETX, NUP160, TPK1, ZNF302, TBC1D3F, ALDOB, CASTOR3P, PLCXD3, ERC1, MARCKS, CD274, NAA35, ERICH6B, ZNF92, MOGAT1, ATP10A, IL36R, PTGIS, MPHOSPH6, FSIP1,
BBX, NF1, ZNF462, ZNF646, KLHL7, PDXDC1, ALG5, PLEKHM1, FZD6, IQCK, SELENOS, MLPH, DNAH5, RAG1, PAPSS2, ZNF716, NXNL2, NPVF, KCNK2, MAPK9, VWA3B, UBR4, UGT2B4, FAM168A, GJA10,
SYNE2, HMGA2, GRM8, GRIP1, PSMD14, HEATR3, IP6K1, SNORD56B, GAN, CCDC85A, ZNF445, ZIM2, SLC10A7, SH3BP5, RGS6, ZNF217, PTPN21, ANXA1, ATP2B2, TUBGCP5, SHMT1, PUM1, NAALADL2, ARHGAP11B, PZP,
CNTLN, NPEPL1, MAP3K1, RHOB, SMO, KCNMB2, XDH, SLC60A1, UNC5C, RHOBTB1, DOCK3, SAMHD1, STN1, SPAG16, LMBRD2, PIK3C3, ATL2, SRGAP1, MRPS30, SATB2, PSMD9, RBM33, INPP4B, OLA1, AMPH,
XCL1, SEMG1, LRP6, KRT8, PPP2R5E, PARP8, MAOA, NPAS2, BMPR1A, LARP1B, CYBRD1, PEX5, SYT12, BBS1, OR52B2, GGNBP2, SLC45A2, DPY19L2P1, CLSTN1, AUTS2, PRAC1, WAPL, FSTL4, GUSB, NPHP3-AS1,
CDH13, CNKSR2, KDM8, NFKBIB, CHST6, DGKD, CPLX2, RPH3A, KDM2B, NRG3, NEK1, EYS, FNBP1, RAPH1, LGALS3BP, SS18, NBN, EVA1A, CERT1, KHDRBS1, NUDT12, REV3L, AHCYL2, TRIM36, DUSP10,
ZNF609, DAPK1, NSD2, FRG2C, AFF3, DSN1, ARHGEF10L, ZNF709, FBXW8, SLC38A6, EPHA5, DPYS, CLEC18C, CPNE1, CABP1, STYK1, SAMSN1, BPTF, LRRK1, ERCC6, EEF1G, MSH3, GARIN4, ARHGEF3, SLC24A3,
SHC3, SH3D19, COG5, ORC4, DAB1, ATP6V0E2, VPS13A, EML1, EEIG2, RAD54L2, ARGLU1, ROS1, SLU7, NCOR2, PAMR1, SLC29A1, STK38L, RIC8B, CPS1, NAA11, CHIC2, DCAF17, PRKD1, CTSS, SEC63,
TP63, MCFD2, CLEC16A, RAPGEF2, GATAD2A, ARMC10, CNTN6, OR8J1, PARVA, PDE3B, DNAJC16, NPR2, OTUD3, POLA2, UGT2B10, HUWE1, RORB, ITGA3, PPFIBP1, GABRB1, FYN, UGP2, VSTM1, CENPH, VAV3,
OPA3, SPATS2L, RAD54B, GABRA2, SERPINI1, GSDME, WDR70, DOCK5, OXNAD1, VCL, FGGY, PTPRS, AIMP2, POLR1A, RYR3, SERPINB7, FRYL, SAMD4A, CRISP2, ANTXR1, CRTC3, HMGCLL1, OR5B3, NYAP2, ALPL,
MED4, IQCN, STK32B, SLC22A23, CPEB3, PEX1, DERA, HBS1L, DHX35, IQCB1, SMAD7, CACNA1C, CCNA1, SFMBT2, WHAMMP2, ZNF385A, CCT6B, ZNF26, RASAL2, DRAM2, KRR1, ARHGAP18, IL13RA1, PLPP1, ASXL1,
SASH1, RPS6KA5, ANK1, TATDN1, SLC15A4, AASS, BIN1, MYH13, FRS2, ATP10D, SEC14L5, YAF2, LFNG, PAX3, VRK2, SOWAHC, ABCA11P, RNF121, LMX1A, CAV1, TAS2R5, MEIS2, ZDHHC23, PITX2, CASP6,
ADAMTS12, TSEN15, CBLB, NBEA, KLHL31, PLSCR5, EIF5A2, LEUTX, CEMIP, SUPT3H, PNMA8A, KIF9, LRP1, KCNJ8, KDELR1, CHRM2, AKAP7, SNX13, KIF15, EFEMP1, LCMT1, VPS26C, WDR75, OSBPL9, STK10,
DOCK9, CCM2, SLC8A3, ANKHD1-EIF4EBP3, CAPZB, AOC3, CTNNBL1, DOCK4, PELI2, GPATCH2, TXNRD1, MST1L, HIPK3, OCLN, CAMK2B, LINGO1, MSX1, FNTA, RHOH, GOLM2, PLIN1, TUBG1, PHF12, SDCCAG8, OR52N5,
CACNB4, CACHD1, PRKG1, OR51F1, GRIN3A, DRC3, HDLBP, LIPG, TNS3, WNK4, RASSF10, PCNX1, SLCO1B3, DYNC1I1, KCNS2, KCTD18, RARRES1, CTSO, ACVR2B, TLR4, NCAPG2, IRGC, ULK2, JDP2, ZNF618,
PDE4B, SART3, LDB2, MCPH1, MAST2, TNFRSF21, TDO2, XPO7, KDM4B, PASK, RAPSN, ZNF491, WSB1, KIF2A, MYO1D, FER1L4, MMP24, LNX2, GKN2, ARHGEF28, TLR1, CPNE8, TFEC, OR5T2, NAGA,
RBM28, KCND2, BEX4, DGKG, SLC6A9, CDH18, MRPL21, RCAN2, GPM6B, USP38, SHROOM3, USP15, IGFBP7, SLC13A1, MTIF3, FBN1, PLS1, OR5L1, EML2, ACSM2B, ATG5, ITGA6, LRATD2, DLK1, PCDH9,
CARMIL1, STK3, ZNF831, ENTPD7, ZDBF2, TGIF2, GJC2, PPP6R2, RWDD4, MTMR2, MCF2L2, GIT2, UVRAG, GABPA, OR8U8, CAMTA1, AMPD3, SIAH3, GNPTAB, MFSD1, HFM1, PDE4DIP, EML6, RPS10P7, RNGTT,
TCHP, RTN4RL1, ADAMTS3, AP2A2, SCPEP1, MGAT4A, MYT1L, CTCFL, SEMA5A, SEMA3C, OR2K2, MCF2, GMDS, ASIC2, AREL1, ATP13A4, RSPO2, OXCT1, CYP2A6, TMIGD1, FBXL13, ANKRD26P1, ARHGEF26, BEST1, TCOF1,
LATS1, TSPAN33, JMY, FAM89A, ASS1, PPARGC1B, DENND1B, MAPRE1, VPS50, CDH8, ROBO1, EIF4G3, NDUFS4, MTHFD1L, SYNE1, KIF12, ARID4A, KMT2E, NXPH1, RPS5, TRAPPC9, SOCS2, SCAI, FA2H, ZCCHC9,
WDR25, BIN2, ANXA4, CLMN, OR51G1, ST6GALNAC3, DPP10, DENND11, NFIA, TCEAL5, ADAMTS20, PMF1, PMP22, PHLPP1, KCNE2, NEK10, ZCCHC3, ACYP2, GTSF1L, DMBX1, SLC26A9, CTSZ, ZWINT, CHD9, TMEM41B,
ADAM18, PTPRB, PLVAP, DZIP1, CDKN2C, SRSF1, LGALS13, VEGFA, MFSD6, SLC44A5, C8B, PDHX, BTLA, SPC25, CORIN, UTP20, VPS26A, LHCGR, SLC38A4, KRT10, LPAR1, ZNF398, BMPER, COPZ2, GALNT10,
BBS2, MGST1, ZNF668, SHANK2, NMI, ABCC5, ZNF627, SESTD1, MRFAP1, DLG2, TEKT3, CIB3, FBXO31, LMBR1, ZFAND2A, ANP32B, MESP2, UNC5D, CEACAM1, KCNG2, TSN, ZNF442, CRYBG1, TUT4, SPOCK1,
SPOCK2, RCN1, YWHAE, PRPF18, DHRS7, WASHC1, YBX3, DLGAP4, SLCO3A1, NKX2-3, CA6, SLC9C1, CPEB2, ACVR1C, SIN3B, SCN1A, FFAR2, SLC6A17, MCAT, RAB2A, CRACD, ABCA12, AQP7P1, SHH, SATB1,
CPNE4, DDB2, AOX1, TRIM42, MCM2, BMF, MED1, GRM1, OR5A2, DENND2B, CETN3, MEGF11, POU4F2, GSAP, PHF21A, ZNF592, TMEM132B, ATXN3, MACO1, ZFHX3, ARHGAP10, RBFOX1, CDC42BPA, WASHC3, BACH2,
RAMP3, UBTD2, EVX2, WNK2, SNED1, TIMM10, INPP5B, ANK2, KIF13B, ACCSL, PRKAG2, PRKN, MOBP, QRICH1, GPR176, LONP2, HDAC4, RAB8B, ALG14, PLPP3, IZUMO1R, UBE2E1, IDS, FAM135B, KPNA7,
KCNH7, CFAP44, HOXA6, PTPRM, CD180, TRIM24, APOB, ODF4, LRCH1, STXBP5L, OR6A2, ANO4, IGFBP2, SDHAF3, UPB1, HM13, XKR4, LRP2BP, SLC22A16, PEX5L, APP, DZIP3, SP140, HOOK3, CA10,
ZMYND8, TNPO2, ZNF780A, DENR, CEP89, NCAPG, METTL2A, PLD1, TNKS, ZMAT4, AHCYL1, RTF1, DAPK2, SGK3, SLC13A3, RGS9, XTBD1, PDE12, FBXO45, TMEM255B, CAPN2, UBE3C, GLCCI1, CXCL2, GLRA2,
RIMBP2, DUSP14, SKINT1L, SUCNR1, DNAH14, TNFSF8, PCCA, TMEM51, DDX31, PPP1R16B, THEMIS, SUGT1P1, MANBA, HADHA, TTC39C, ZNF383, KMT2C, SSBP3, NTNG1, ZNF783, HIBADH, ATP2C2, TBK1, MIER1, ERC2,
OAS2, LMO2, ZFPM2, CLDND1, LBH, ACTL6A, NMUR1, SLC25A20, ELAVL4, OGDHL, MMP15, SLCO6A1, XKR9, ASNS, SLC16A7, SYT9, ITFG1, ITPR2, PLAAT1, CNBP, MEP1A, SNX8, ADGRG6, UBE2E2, COPB1,
PIK3R3, CREB3L3, JAK1, LRRC20, CYP4Z2P, ANKIB1, OTUD1, USP14, GRAP2, GNG7, MAGI1, IL1RAPL2, ABCC1, TJP2, ZNF285, FBXO41, PCIF1, CAMKK1, NABP1, MED12L, ETV6, LIN28B, CLDN18, PHACTR4, INPP5D,
NDUFA9, IDE, ZNF816, AHNAK2, AFG1L, SULF2, ADGRV1, SLC4A4, BICDL1, FAT3, ACAD10, DPRX, AQP8, SLC12A8, ZFAND5, ZSWIM6, ABCB5, ULK4, SPRED1, ZNF573, STARD7, VAT1L, ANKMY2, ADCY1, HIPK2,
HMGXB4, SMARCAL1, ANKRD55, MAMDC2, TPM1, PKP1, SVOP, GCLC, ZNF507, DLC1, DENND2A, SOX17, DEFB115, OR5AK2, ATP6AP1L, FAR1, SLIT3, HMGCR, RLF, SIRT1, CAPRIN1, PIGN, PANK3, NKAIN3, ELMO1,
PSTPIP2, TLR6, ZNF354A, GPR132, ZNF10, KCNK15, LUZP2, LPL, DLX3, PRKACB, MYRIP, MYO9A, NAMPT, SAMD8, SOCS7, YWHAZ, AK7, CAP1, RNF185, B4GALT1, SULT1A1, IL21R, ZNF214, NDUFS3, EDIL3,
PARD3, AP3B1, PALS2, LMTK2, MYEOV, OPCML, SPART, GRID1, NUP155, TTC29, ADAMTS6, RFK, PFKFB2, AIG1, SMARCA5, WWTR1, SNHG1, HAPLN1, HACL2, MCC, SCAMP1, LGALS4, PRKAR2B, AP5M1, CFTR,
TMED2, CSMD3, FOLH1, EPN2, PRIM2, PHYHIPL, RSRC1, CAPN12, CMTM1, KCNK9, KCNA3, EMP1, CHL1, CDK5RAP2, WDR89, WASL, SNX29, EN2, MYH10, TSC22D2, LRRK2, ANLN, CAMK4, OR4A47, RAB40AL,
KIF18A, SORCS2, TMEM117, ADAM22, PATJ, DGKI, DYRK2, MC4R, HEY2, TRAF3IP2, RNF126, TNNI3K, GADD45B, SIRT5, YEATS2, XIRP2, PRUNE2, BIRC6, LHX1, TRPC4, HHIP, EPHA6, SORBS2, TMEM135, EXOC6B,
ADAMTS18, CTNNAL1, SPOCD1, EPS15, CCR3, SLC41A2, COL21A1, ROCK1, RBAK, DTHD1, AAK1, CT47A6, LRBA, PLOD1, MED30, NID2, STK11IP, SBNO2, CTR9, NCOA6, TPRA1, BRD7, TOMM7, AKAP6, ADM2,
MAP1LC3C, TTC27, VRK1, BHLHE40, BET1, LAMB1, SPATA6, PXDNL, CD109, TRANK1, ALDH1L2, HYCC1, TSHR, VDAC2, ADAMTSL1, MRPL3, GALNT16, PLOD2, IL1B, ALB, IQSEC1, CDH22, CDHR3, RMDN2, DMGDH,
LHFPL3, OR9K2, RABGAP1, MOCS2, WIPF1, RIN2, EIF5B, RBM20, NTSR1, SLC22A1, PSMB1, RAVER2, PSMG2, FAM117A, HIBCH, CYP2J2, GALNT13, KPNB1, SPATA16, DDIT4, AP1M1, MAX, HLA-B, ADRB2, DST,
CSNK2A2, SCMH1, PNPLA3, EXOC6, CORO2B, GHR, CYTL1, NXPE3, TAS2R39, ENPP1, PPEF2, IARS2, SUSD1, PRMT8, GALNTL6, CTDSPL, CKMT1B, SAMD4B, SELENOT, RFC3, MTCL1, TRPM3, CHD4, LRRC7, WSCD2,
CSMD2, POLQ, TAS2R7, CTNND2, FGF14, AGRP, GNAQ, API5, MMADHC, PHC2, IL33R, LDLRAD3, SLC1A4, ITGA9, PMS2, IQCF6, CBFA2T2, DENND2C, MYO16, FKTN, UBR5, ORMDL1, CEP152, NBPF1, POLI,
RTTN, BICC1, CPT1A, SMYD3, SLC17A9, C6, RASSF5, SLC38A7, TMEM38B, CAV2, ADAP1, UNC93A, EZH2, MED18, TSNAXIP1, SPAST, ARHGAP26, TGM2, INSL4, PNRC1, MCTP1, NT5C1B, LINC00174, ICE1, POT1,
ZIM3, NLRC5, HNF4A, TECTB, CDC27, TTC13, DCC, ZNF354B, ITCH, PLXNA4, ID2, TRAK2, REV1, AQP12A, USH2A, KCND3, FAM13A, PITPNB, MEAK7, MYO7B, HECTD3, ELL2, GPR142, CELSR3, UNC45B,
S100A7, DTNBP1, SCAF8, CCT5, RPP25, DCTN4, REEP5, CASZ1, SPATA17, RAPGEF4, SPSB4, ZNF208, LRRC8B, RRAGC, TM4SF1, LINC00173, TAFA4, SULT1B1, CHST11, TMEM176A, NUP98, PCSK5, DHRS2, FTO, TNFSF14,
SARS1, PGM1, CCDC140, NR4A2, PAPOLG, MAP2K1, PRDM6, LUZP6, PLEKHG4, TEKTL1, IRX4, ACP4, DCAF1, GPC5, CFAP58, NTM, APBA2, PACRGL, GNAO1, SPICE1, BEST3, TMEFF2, KCNIP4, KANSL1, OPRM1,
DNAH2, SERP2, TIAM1, FAM43B, THSD4, RARB, PLCL1, SH3GL3, TMTC4, CACNA2D1, CENPF, ARHGAP24, ADNP2, CAPN8, GLS, TRA2B, FBXW11, ZHX3, TMEM131L, GADL1, LTBP1, USP46, RACGAP1, CHCHD6, DDAH1,
ZNF385B, ATG7, VAV1, PRKCB, ADCY9, CLVS2, MFAP5, KCNAB1, PCBD2, LRP8, HGSNAT, CNTN5, WWOX, FRG1BP, MEGF9, DUSP29, OCA2, RPTOR, DTNB, ZNF675, ELOVL5, TMEM71, JMJD1C, WDR35, ADAM10,
HS6ST3, NKAIN1, OR4D9, UBAC2, SPATS2, CHD6, ARHGEF19, OCIAD1, RIMS2, SLFN11, SLIT2, YWHAQ, TBPL1, TTC22, ABHD2, LRRFIP2, ARMC2, TMED4, NME8, DAP, IDO1, MCCC2, TFRC, DOP1B, MAPK3,
MINDY4, FOXP1, KCMF1, TMOD3, CNTNAP4, WDFY4, UST, ST8SIA1, RPH3AL, HSD17B12, CASP8, VIPR2, EPHA1, ENPP3, STAC, PRDM2, RAB37, TTI1, PEX13, MRTFA, SYNJ1, ACAP2, FNDC1, LRFN5, ATG4C,
ANKRD17, SLC1A3, PLXDC2, INSC, EMILIN2, NTRK3, UFM1, KLF2, ARHGEF11, PREP, SUMO1, DCDC1, ZPBP, IQCH, CDK5R2, CXCL12, TANC2, RAET1K, CEACAM21, UQCC1, TNIK, ALOX12, SH3RF3, TRIM71, ZNF767P,
ZNF366, ESYT3, CHN2, AP3S2, GABRA5, TAS2R40, ARPC3, USP49, UNC5B, EEF1E1, CCDC69, PDGFC, TLE1, PLA2G5, ZNF775, SNRPN, GALNT15, FRMD4A, CYP2C19, ZHX1, PDE7B, AP2B1, OR4N3P, RRM1, NOX3,
RNF152, MGAT5, EIF2AK1, ANKRD11, DAZAP1, ADAMTS19, C2CD5, SNTB2, HECW1, OLFM3, MPPED2, RYBP, GPD2, WDR27, MRPL38, SLC22A11, ARID1B, STAMBPL1, CADPS, PTPRR, SETD2, CCL8, FLRT2, DIP2C, PKP4,
FUBP3, DPP9, IFT122, GALNT1, HAS2, TMOD2, RAB9A, ZCCHC7, UBTF, FAM114A1, SLC25A18, TMEM184B, SLC35A5, STRBP, LMCD1, CCDC60, RNF220, ADA, BCAS3, TLX3, KIAA1217, SFRP2, CIBAR1P2, EXD3, SIAH1,
CMIP, CSAD, PCNX2, REEP3, UNC13C, ACACA, GTF2H5, STK32A, ZNF766, ATAD2B, SIGLEC15, TWSG1, SV2C, USP33, SMIM10L2B, DYM, FBXL4, TRPM7, KPNA4, RASSF6, NOL11, LMOD3, ITPRID2, RYR1, MAGI2,
AGTPBP1, PEX3, SIAH2, STK39, PXYLP1, USP28, TEX14, MAST4, PPP1R2, PLA2R1, RPRD1B, TMEM67, CAMSAP2, CANT1, SOX5, KIAA0232, ZNF763, DNAH11, CTNNBIP1, CCR1, MKRN3, CCP110, LNP1, CX3CL1, IGFL3,
NEDD4L, PDE3A, ZBTB18, FBXO28, ZNF862, KCNV2, SRBD1, KRTAP5-10, PTPDC1, ASZ1, BBS4, BRSK2, ATXN7L1, GARIN1B, DIS3L, VSTM2L, TAF5L, GCKR, CPSF6, TACC2, MRPL19, RNF13, MROH1, NR3C2, MON2,
MBOAT2, MYH11, EFNA5, BAZ2B, ZZZ3, SLC25A33, PI4K2B, RBM34, NKTR, ZNF121, RNLS, ASNSD1, LY75, AGR3, GABRA6, ARNT2, ZNF431, CSNK2A1, STXBP6, HSF2, MRPS23, IKZF1, RHOJ, CUX1, PCDH15,
MRPS27, KCNQ1OT1, KRTAP3-1, MMEL1, GGT3P, SSBP1, MGA, FOSB, KCTD15, DPH3, LINC00652, HAUS8, TTLL9, ZCWPW2, BMAL2, NELL2, ZC3H3, DTWD2, SLC9A7, DIAPH3, XPO6, SH3RF1, TMEM170B, NXPH2, FRMD3,
IRF6, B4GALNT1, RFC1, GYS2, EIF1, HBD, LAMA4, SLC38A1, PRKCQ, PNLIPRP1, SGMS1, CNTNAP2, WNT10A, IL23R, TBC1D5, ST7, GSTA3, GRIK3, TM2D1, TMEM106A, TOX2, POLE4, PIK3C2G, SLMAP, ASTN2,
ABLIM1, ZSCAN20, SLC35F1, HYCC2, POLR2E, COPG2, RAD51B, EPB41L3, PDLIM3, EXOC4, MYOM2, DMD, KCNH1, GNE, CDK6, TH, ENTREP2, DGCR6, ABHD5, ST3GAL1, NELFB, SPINT2, HSD11B1, TMEM131, TVP23C,
MDM4, CADPS2, GSK3B, NR6A1, PPP2R2B, EEF1DP3, IBSP, HYKK, PTH, IMMT, ASB4, WWC2, ITGB3, PLD5, SDHAP1, PARM1, KLHL36, PRICKLE2, ATP1A4, TOX3, EDN3, PDHB, SLC39A11, ALDH1A1, UBTD1,
SAXO2, DMXL2, RELN, TAS2R38, VWDE, SAMD3, KLC1, SERPINA3, IGFL4, PRKAR2A, RAB18, ZNF221, ANKRD44, ANXA10, TAF2, CDK13, TESC, EXOC7, CHCHD3, BLK, SLC2A2, FHOD3, ERGIC1, CNTNAP5, TBC1D2,
APOH, NSUN7, IMPG2, CCDC148, DNAI1, IL15, ACTN1, ZFR, NELL1, KBTBD7, RUNDC3B, ZXDC, PSMD7, CEBPZ, RORA, TAS2R42, PKIA, CCNL1, RNF146, NUP133, UBE2R2, METTL2B, PPM1L, KCNIP3, CPAP,
IPO11, FHIT, CAPN9, SLC29A3, OMA1, OR6C3, L3MBTL3, ZNF2, ZDHHC14, CD36, GSG1L, CREB3L2, ITGB1, TNNT2, HIVEP3, GTF2F2, CLIC5, TLL1, SGO2, TIFAB, NEK4, SERPINA13P, MYL1, GABRG2, LMO7,
DYNC1H1, NCALD, GJA5, PLA2G4F, PLA2G4A, GLIS1, GNA14, ANKRD13B, RECK, BTF3, THRB, EPS8, NEFM, NT5M, PHF20L1, COMMD1, REEP1, RBMS3, PRKCE, OASL, CNGB3, ZNF607, TIGIT, TBC1D17, ST3GAL5,
AHI1, FRG1, TERC, SMPD3, KAT6A, RBM6, EMP2, RPL37A, XKR6, HYDIN, NEO1, CLYBL, MYOF, ZNF335, DMAC2, PIK3C2A, ORC1, ST8SIA6, KIF1B, DPF3, NAA40, SLCO5A1, OTP, KLRG2, EPM2A,
ZNF124, POMT1, PTPRZ1, CETP, COG6, MAT2B, SCAMP2, RSPH3, ARID5B, MATCAP2, PLEKHA8, PTPN1, CCT6A2P, EEFSEC, C4BPA, AMD1, PAPPA, PRRG4, DMTF1, SHOC2, ABCA13, OPA1, TMC5, CDH26, AMIGO2,
PFDN4, EFR3A, ZCCHC2, USP34, CR2, CCDC68, ETFB, RASSF3, PLEKHM3, DSC1, SERPINE2, SNAP23, AKR7A3, KAZN, ASL, PSMD5, RAD51, PARP14, GBP2, AMFR, MAS1, DPPA3, DPY19L3, CCDC191
